Pathway Commons Protein-Protein Interactions
Organism: Homo sapiens
Source: Harmonizome
Protein-protein interactions from low-throughput or high-throughput studies aggregated by Pathway Commons from the following databases: Reactome, NCI Pathways, PhosphoSite, HumanCyc, HPRD, PANTHER, DIP, BioGRID, IntAct, BIND, Transfac, MiRTarBase, Drugbank, Recon X, Comparative Toxicogenomics Database, and KEGG

## EPSTI1
epithelial stromal interaction 1 (breast).  (NCBI Entrez Gene Database, 94240)
Genes: CUL1

## CXCL6
chemokine (C-X-C motif) ligand 6.  (NCBI Entrez Gene Database, 6372)
Genes: CXCR1, CXCR2, MMP9

## ZSCAN16
zinc finger and SCAN domain containing 16.  (NCBI Entrez Gene Database, 80345)
Genes: APP, HNF4A, SLC25A38, ZNF446

## HTATIP2
HIV-1 Tat interactive protein 2, 30kDa.  (NCBI Entrez Gene Database, 10553)
Genes: ASF1A, E2F1, ETS1, NCOA5, UBC

## CDKL2
cyclin-dependent kinase-like 2 (CDC2-related kinase). This gene product is a member of a large family of CDC2-related serine/threonine protein kinases. It accumulates primarily in the cytoplasm, with lower levels in the nucleus. [provided by RefSeq, Jul 2008] (NCBI Entrez Gene Database, 8999)
Genes: APP, CBL, FRY, KRTAP11-1

## RNFT1
ring finger protein, transmembrane 1.  (NCBI Entrez Gene Database, 51136)
Genes: MAX, MYC, UBC, UBE2D2, UBE2U

## GMPR
guanosine monophosphate reductase. This gene encodes an enzyme that catalyzes the irreversible and NADPH-dependent reductive deamination of GMP to IMP. The protein also functions in the re-utilization of free intracellular bases and purine nucleosides.[provided by RefSeq, Oct 2009] (NCBI Entrez Gene Database, 2766)
Genes: PPAT

## OVOL2
ovo-like zinc finger 2.  (NCBI Entrez Gene Database, 58495)
Genes: BAG3

## INPP5A
inositol polyphosphate-5-phosphatase, 40kDa. The protein encoded by this gene is a membrane-associated type I inositol 1,4,5-trisphosphate (InsP3) 5-phosphatase. InsP3 5-phosphatases hydrolyze Ins(1,4,5)P3, which mobilizes intracellular calcium and acts as a second messenger mediating cell responses to various stimulation. [provided by RefSeq, Jul 2008] (NCBI Entrez Gene Database, 3632)
Genes: NRF1, PLEK, UBC, YWHAZ

## PTGER2
prostaglandin E receptor 2 (subtype EP2), 53kDa. This gene encodes a receptor for prostaglandin E2, a metabolite of arachidonic acid which has different biologic activities in a wide range of tissues. Mutations in this gene are associated with aspirin-induced susceptibility to asthma. [provided by RefSeq, Oct 2009] (NCBI Entrez Gene Database, 5732)
Genes: APP, ARRB1, ARRB2, PTGDS, PTGES, PTGFR

## KNOP1
lysine-rich nucleolar protein 1.  (NCBI Entrez Gene Database, 400506)
Genes: SUMO1, SUMO2

## TM6SF1
transmembrane 6 superfamily member 1.  (NCBI Entrez Gene Database, 53346)
Genes: MAX

## GLYAT
glycine-N-acyltransferase. The glycine-N-acyltransferase protein conjugates glycine with acyl-CoA substrates in the mitochondria. The protein is thought to be important in the detoxification of endogenous and xenobiotic acyl-CoA's. Two transcript variants encoding different isoforms have been found for this gene. [provided by RefSeq, Jul 2008] (NCBI Entrez Gene Database, 10249)
Genes: GPRASP1, HNF4A, PTN, RBM48, VOPP1

## TMEM45A
transmembrane protein 45A.  (NCBI Entrez Gene Database, 55076)
Genes: UBC

## MEFV
Mediterranean fever. This gene encodes a protein, also known as pyrin or marenostrin, that is an important modulator of innate immunity. Mutations in this gene are associated with Mediterranean fever, a hereditary periodic fever syndrome. [provided by RefSeq, Jul 2008] (NCBI Entrez Gene Database, 4210)
Genes: COG5, PSTPIP1, PYCARD, YWHAQ

## OVOL1
ovo-like zinc finger 1. This gene encodes a putative zinc finger containing transcription factor that is highly similar to homologous protein in Drosophila and mouse. Based on known functions in these species, this protein is likely involved in hair formation and spermatogenesis in human as well. [provided by RefSeq, Aug 2011] (NCBI Entrez Gene Database, 5017)
Genes: HDAC1, HDAC2, HDAC3, MAFF

## AMDHD2
amidohydrolase domain containing 2.  (NCBI Entrez Gene Database, 51005)
Genes: UBC

## SLC7A8
solute carrier family 7 (amino acid transporter light chain, L system), member 8.  (NCBI Entrez Gene Database, 23428)
Genes: ICAM1, SLC3A1, SLC3A2, UBC

## STYK1
serine/threonine/tyrosine kinase 1. Receptor protein tyrosine kinases, like STYK1, play important roles in diverse cellular and developmental processes, such as cell proliferation, differentiation, and survival (Liu et al., 2004 [PubMed 15150103]).[supplied by OMIM, Mar 2008] (NCBI Entrez Gene Database, 55359)
Genes: AKT1, GSK3B, HSP90AA1, HSP90AB1, UBC

## UBLCP1
ubiquitin-like domain containing CTD phosphatase 1.  (NCBI Entrez Gene Database, 134510)
Genes: PRPSAP1, PSMD2, SEM1, TSC22D4, UBC, ZFAND5

## ZFP57
ZFP57 zinc finger protein. The protein encoded by this gene is a zinc finger protein containing a KRAB domain. Studies in mouse suggest that this protein may function as a transcriptional repressor. Mutations in this gene have been associated with transient neonatal diabetes mellitus type 1 (TNDM1).[provided by RefSeq, Sep 2009] (NCBI Entrez Gene Database, 346171)
Genes: DNMT1, DNMT3A, DNMT3B, TRIM28

## NPY5R
neuropeptide Y receptor Y5.  (NCBI Entrez Gene Database, 4889)
Genes: EP300, NPY, NUPR1, PYY, RNF181

## EML2
echinoderm microtubule associated protein like 2.  (NCBI Entrez Gene Database, 24139)
Genes: ELAVL1, NEK6, SUMO2, UBC

## HCRTR2
hypocretin (orexin) receptor 2. The protein encoded by this gene is a G-protein coupled receptor involved in the regulation of feeding behavior. The encoded protein binds the hypothalamic neuropeptides orexin A and orexin B. A related gene (HCRTR1) encodes a G-protein coupled receptor that selectively binds orexin A. [provided by RefSeq, Jan 2009] (NCBI Entrez Gene Database, 3062)
Genes: CD200, HCRT

## ZSCAN31
zinc finger and SCAN domain containing 31. ZNF323 is a member of the subfamily of C2H2 Kruppel-like zinc finger transcription factors that have a SCAN box domain (Pi et al., 2002 [PubMed 12147252]).[supplied by OMIM, Mar 2008] (NCBI Entrez Gene Database, 64288)
Genes: DDIT3

## TEX14
testis expressed 14. The protein encoded by this gene is necessary for intercellular bridges in germ cells, which are required for spermatogenesis. Three transcript variants encoding different isoforms have been found for this gene.[provided by RefSeq, Jan 2011] (NCBI Entrez Gene Database, 56155)
Genes: CDK1, CEP55, PLK1

## NUTM2A
NUT family member 2A.  (NCBI Entrez Gene Database, 728118)
Genes: UBC

## AK8
adenylate kinase 8.  (NCBI Entrez Gene Database, 158067)
Genes: PRMT6

## PRRG2
proline rich Gla (G-carboxyglutamic acid) 2.  (NCBI Entrez Gene Database, 5639)
Genes: BAG3, HNF4A, NEDD4, PXN, VCL, YAP1

## VPS9D1
VPS9 domain containing 1.  (NCBI Entrez Gene Database, 9605)
Genes: UBC

